Compound: MUNDULONE
Species: Homo sapiens
Database: Probes & Drugs

Targets (7):
- ALDH1A1 (aldehyde dehydrogenase 1 family member A1): biochemical pActivity 4.9
- CYP3A4 (cytochrome P450 family 3 subfamily A member 4): biochemical pActivity 5.6
- FTL (ferritin light chain): biochemical pActivity 5.0
- HPGD (15-hydroxyprostaglandin dehydrogenase): biochemical pActivity 4.8
- MAPK1 (mitogen-activated protein kinase 1): biochemical pActivity 5.2
- RORC (RAR related orphan receptor C): biochemical pActivity 5.95
- TP53 (tumor protein p53): biochemical pActivity 4.65
